nitric oxide biosynthetic process
Homo sapiens, Harmonizome dataset GO Biological Process Annotations 2025

The chemical reactions and pathways resulting in the formation of nitric oxide, nitrogen monoxide (NO), a colorless gas only slightly soluble in water. (Gene Ontology, GO_0006809)

Link: http://amigo.geneontology.org/amigo/term/GO:0006809
Set type: biological process
Association: gene-biological process associations from curated gene annotations
Measurement: association by literature curation

Genes (16):
- MTARC1 (mitochondrial amidoxime reducing component 1)
- MTARC2 (mitochondrial amidoxime reducing component 2)
- NQO1 (NAD(P)H quinone dehydrogenase 1)
- NANOS3 (nanos C2HC-type zinc finger 3)
- CYB5R3 (cytochrome b5 reductase 3)
- VDAC2 (voltage dependent anion channel 2)
- SLC7A6 (solute carrier family 7 member 6)
- CYP1B1 (cytochrome P450 family 1 subfamily B member 1)
- NANOS2 (nanos C2HC-type zinc finger 2)
- NOS1AP (nitric oxide synthase 1 adaptor protein)
- ARG2 (arginase 2)
- AKT1 (AKT serine/threonine kinase 1)
- GCH1 (GTP cyclohydrolase 1)
- NANOS1 (nanos C2HC-type zinc finger 1)
- CYB5B (cytochrome b5 type B)
- TACR1 (tachykinin receptor 1)
